Set: Early-onset myopathy-areflexia-respiratory distress-dysphagia syndrome ORPHA:439212
Species: Homo sapiens
Database: Enrichr library Orphanet Augmented 2021
Set type: genes associated with a disease
Resource: http://www.orphadata.org/

Genes (101):
- STOX2 (storkhead box 2)
- AQP4 (aquaporin 4)
- CTNND2 (catenin delta 2)
- LRCH2 (leucine rich repeats and calponin homology domain containing 2)
- GUCY1A2 (guanylate cyclase 1 soluble subunit alpha 2)
- LRFN5 (leucine rich repeat and fibronectin type III domain containing 5)
- ADCYAP1R1 (ADCYAP receptor type I)
- CADM3 (cell adhesion molecule 3)
- GAL3ST3 (galactose-3-O-sulfotransferase 3)
- CNTN2 (contactin 2)
- FAT3 (FAT atypical cadherin 3)
- TRIL (TLR4 interactor with leucine rich repeats)
- SLC35F1 (solute carrier family 35 member F1)
- PCDHGC4 (protocadherin gamma subfamily C, 4)
- ADGRB3 (adhesion G protein-coupled receptor B3)
- DPYSL3 (dihydropyrimidinase like 3)
- ADGRL3 (adhesion G protein-coupled receptor L3)
- SNAP91 (synaptosome associated protein 91)
- NRG3 (neuregulin 3)
- GALNT17 (polypeptide N-acetylgalactosaminyltransferase 17)
- LRRC4C (leucine rich repeat containing 4C)
- FAM13C (family with sequence similarity 13 member C)
- GAP43 (growth associated protein 43)
- PTN (pleiotrophin)
- TMEM132B (transmembrane protein 132B)
- MEGF10 (multiple EGF like domains 10)
- ATP1A2 (ATPase Na+/K+ transporting subunit alpha 2)
- SHISA6 (shisa family member 6)
- COL11A1 (collagen type XI alpha 1 chain)
- PTPRD (protein tyrosine phosphatase receptor type D)
- PPFIA2 (PPFI scaffold protein A2)
- MAGEL2 (MAGE family member L2)
- KIF1A (kinesin family member 1A)
- VAT1L (vesicle amine transport 1 like)
- SOX2 (SRY-box transcription factor 2)
- TCEAL5 (transcription elongation factor A like 5)
- KCND2 (potassium voltage-gated channel subfamily D member 2)
- PURG (purine rich element binding protein G)
- LRRC3B (leucine rich repeat containing 3B)
- NRXN1 (neurexin 1)
- TMEM151B (transmembrane protein 151B)
- NCAN (neurocan)
- CRMP1 (collapsin response mediator protein 1)
- ANK2 (ankyrin 2)
- ERC2 (ELKS/RAB6-interacting/CAST family member 2)
- CADM2 (cell adhesion molecule 2)
- BRINP1 (BMP/retinoic acid inducible neural specific 1)
- DTNA (dystrobrevin alpha)
- NLGN4X (neuroligin 4 X-linked)
- SLC6A1 (solute carrier family 6 member 1)
- LRRTM3 (leucine rich repeat transmembrane neuronal 3)
- NTM (neurotrimin)
- ADGRA1 (adhesion G protein-coupled receptor A1)
- LINGO1 (leucine rich repeat and Ig domain containing 1)
- EFNB3 (ephrin B3)
- CNTFR (ciliary neurotrophic factor receptor)
- CSRNP3 (cysteine and serine rich nuclear protein 3)
- RBFOX1 (RNA binding fox-1 homolog 1)
- MAPK4 (mitogen-activated protein kinase 4)
- CLVS2 (clavesin 2)
- PLPPR4 (phospholipid phosphatase related 4)
- PTPRZ1 (protein tyrosine phosphatase receptor type Z1)
- DOK5 (docking protein 5)
- TMEM200C (transmembrane protein 200C)
- PLPPR5 (phospholipid phosphatase related 5)
- MMP16 (matrix metallopeptidase 16)
- NPAS3 (neuronal PAS domain protein 3)
- TMEM178A (transmembrane protein 178A)
- ATRNL1 (attractin like 1)
- SALL3 (spalt like transcription factor 3)
- ASTN1 (astrotactin 1)
- RND2 (Rho family GTPase 2)
- RGS7BP (regulator of G protein signaling 7 binding protein)
- GRID2 (glutamate ionotropic receptor delta type subunit 2)
- ZNF423 (zinc finger protein 423)
- SEMA5B (semaphorin 5B)
- TUBB2B (tubulin beta 2B class IIb)
- DCLK1 (doublecortin like kinase 1)
- PCDH8 (protocadherin 8)
- PCDH19 (protocadherin 19)
- PLP1 (proteolipid protein 1)
- TCEAL7 (transcription elongation factor A like 7)
- UNC5D (unc-5 netrin receptor D)
- PCDHB15 (protocadherin beta 15)
- SLITRK3 (SLIT and NTRK like family member 3)
- CACNG7 (calcium voltage-gated channel auxiliary subunit gamma 7)
- GRIA2 (glutamate ionotropic receptor AMPA type subunit 2)
- GPM6B (glycoprotein M6B)
- ZDHHC22 (zDHHC palmitoyltransferase 22)
- FABP7 (fatty acid binding protein 7)
- GPRC5B (G protein-coupled receptor class C group 5 member B)
- CTNNA3 (catenin alpha 3)
- OPCML (opioid binding protein/cell adhesion molecule like)
- ADCY8 (adenylate cyclase 8)
- KCNIP1 (potassium voltage-gated channel interacting protein 1)
- ZNF536 (zinc finger protein 536)
- KIF1B (kinesin family member 1B)
- NLGN1 (neuroligin 1)
- PTPN5 (protein tyrosine phosphatase non-receptor type 5)
- MAP2 (microtubule associated protein 2)
- ERBB4 (erb-b2 receptor tyrosine kinase 4)
